Transcription factor: GLI4 (GLI family zinc finger 4)
Species: Homo sapiens
Database: ChEA3 tissue library, lung
Content: genes co-expressed with the factor in samples of this tissue

Co-expressed genes (300):
ZFTRAF1, HSF1, ZFP41, FASTK, SLC33A2, MAN1B1, HGS, ZC3H3, GPS1, FBXL6, MRPL12, SNRPA, CPSF1, SCRIB, ENTPD6, PPP1R16A, FAAP100, GPAA1, ZNF865, LRSAM1, METTL25B, KIFC2, CBX8, E4F1, SYMPK,
ISOC2, DDX54, TSSK5P, MRM1, ANAPC2, NLE1, ARFGAP1, TRMT61A, RPL8, UBALD1, SMYD5, PUF60, CNOT3, PPP5C, RP11-435I10.3, PFDN6, PCNX3, POLD1, SARS2, PYCR1, REEP4, RHPN1, MYPOP, ZNF282, KLHL17,
ZNF768, BCAN, BOP1, ECI1, SOX12, VARS1, MEN1, RECQL4, DUS1L, PYCR3, ASPDH, CLASRP, IER5L, ADCK5, SREBF1, TMEM250, PPFIA3, PDF, NELFB, TRAF7, SART1, UCN, SLC4A2, ASIC3, QSOX2,
TELO2, MTX1, NAT9, RCCD1, FAM131C, PTGES2, CTU2, COASY, SLC34A3, C8orf33, ZNF598, SLC25A10, PTPA, SMG5, TARBP2, FBXL19, RHOT2, NOB1, FBXO41, NOC2L, GGT8P, ENTR1, ANTKMT, SUPT5H, MUS81,
KLC2, NAT14, CPNE7, C8orf82, AL589743.1, CCAR2, TEX22, NPLOC4, CLPTM1, MTA1, SLC2A4RG, SLC29A2, POLRMT, TRAP1, SCAF1, NGEF, CEP131, REXO4, GCN1, YDJC, SMAD3, TOP1MT, SNRNP200, MLST8, TIGD5,
PLEC, DHX34, GJD3, LMTK3, U2AF2, GRIN2D, LEMD2, DHRS11, TBL3, SRSF9, SIX5, INF2, OXLD1, SLC52A2, PCGF2, RPS2, LAMA5, KLHDC4, TRIM65, CSNK1D, ALYREF, NDOR1, IQSEC2, SLC5A6, GANAB,
PAK4, TRIM47, FSCN2, ABCA2, TAF6L, ATXN2L, CCDC137, SF3A2, CCDC97, B3GAT3, MRPL24, KRT8P12, CAD, FBL, NCDN, SNORC, ZMYND19, ANKRD52, SIRT7, NT5C, SNAPC4, NOC4L, ZNF787, REPIN1, RAB35,
AKT1S1, MOGS, ABHD16B, KAT2A, RAI1, PTDSS2, ENDOG, WDR46, SLC1A5, TP53I13, CIZ1, DYNC2I2, GIT1, SPINDOC, FIZ1, MARS1, PLEKHN1, MGAT5B, HSD17B1P1, SIRT6, PRR22, SLC25A22, RPTOR, FANCG, MAP3K10,
RNF26, URAHP, PAQR6, EFNA4, DVL1, MACROD1, MAF1, TRABD, METTL13, ESRRA, TAFAZZIN, AJM1, NIPSNAP1, URM1, GAR1, TMEM259, ZNF784, PRMT1, PPP1R14B, RHBDD3, SPATA20, CCDC71, DDX31, TAF15, ABHD12,
MGAT4B, ZNF512B, RRS1, RITA1, PRCC, PEX6, PRPF19, UBQLN4, TUT1, PREB, PPP2R1A, TMEM79, TAB1, OBSCN-AS1, KLF16, KCTD17, PCED1A, GRWD1, TOP3B, SHC1, SLC35H1, SLC35B2, TYSND1, TMUB1, TEDC1,
HDGF, EEF1D, TKT, ADAM15, TEDC2, PKM, RARG, KIF22, AARS2, AHCY, MEGF8, SLC16A13, AARS1, RAC3, USP5, PROB1, RPUSD1, RBM10, SHARPIN, RNF40, DGAT1, FPGS, PIGO, ATG4B, KCTD13,
CCDC61, TRAF2, ASPNAT, PYGO2, DVL2, NPDC1, ATAD3A, MAFG, SF3B4, TRIM11, LONP1, METRN, CLUH, RFNG, CDK16, PNKP, MRPL38, PRR25, LPCAT4, SPSB2, ZC3H18, UBE2O, DDOST, THEM6, FAHD2A
